NDUFB2 (Homo sapiens): relations recorded in MSigDB transcription factor motif sets

NDUFB2 has its expression controlled by ATF2; ATF3; CREB1; E4F1; FOXO4; JUN; PAX3.